Gene list: regulation of endosome size (GO:0051036)
Species: Caenorhabditis elegans
Database: WormEnrichr library GO Biological Process AutoRIF Predicted zscore
Set type: genes predicted for the term from their co-expression with genes already linked to it

Genes (200):
acy-1, aex-3, afd-1, agr-1, ajm-1, alg-1, apb-1, apl-1, ark-1, asd-2, atgp-1, B0198.3, bam-2, bicd-1, C02B10.3, C11E4.6, C17H11.6, C29H12.6, C34F6.10, C35E7.4, cbp-1, ccb-1, cdh-9, cey-1, che-3,
cla-1, clip-1, csnk-1, ctbp-1, daf-16, ddr-1, ddr-2, dep-1, dip-2, dlg-1, dlk-1, dnbp-1, dnj-20, dsh-1, dyn-1, dys-1, egl-19, egl-27, egl-30, egl-44, egl-8, ehs-1, ephx-1, exc-7, F07C6.4,
F10G8.8, F11D5.1, F26F12.3, F27D4.6, F28C1.3, F33G12.6, F42C5.9, F43B10.1, F54D1.6, F54E4.3, F57A8.1, F57G12.1, flcn-1, fln-2, fmil-1, fos-1, frm-1, frm-3, frm-7, ftt-2, gid-2, gpb-1, grk-1, hda-4, hif-1,
hlb-1, hlh-30, inx-1, jac-1, jmjd-3.1, jph-1, K05F1.6, K09F5.6, K10C3.4, kin-2, kin-29, klc-2, ldb-1, let-526, let-60, lin-17, lin-59, lst-6, M02E1.1, M117.1, magu-2, magu-4, max-1, mig-10, mig-15,
mig-38, mig-39, miz-1, mlk-1, mpz-1, ncl-1, nhr-1, nhr-3, nlr-1, pac-1, par-1, pef-1, pes-4, pitp-1, pkc-1, plc-1, plx-1, plx-2, pptr-1, pqn-18, pqn-41, pqn-89, pros-1, ptb-1, ptp-1,
ptp-3, pxf-1, R04E5.8, rab-11.1, rab-7, rbc-1, rfip-1, rgl-1, rgs-1, rgs-6, rhgf-3, rho-1, rig-1, rig-3, rpm-1, rsbp-1, sad-1, sek-1, shn-1, slo-1, sma-9, smp-1, snf-11, somi-1, spc-1,
spk-1, spv-1, sqst-1, sup-12, sup-37, syd-1, syd-2, T13H5.1, T14B1.1, T19C3.4, T23F2.2, T28D6.4, tag-278, tax-6, tmem-184, toca-1, tpa-1, ttbk-7, unc-1, unc-103, unc-13, unc-2, unc-33, unc-36, unc-41,
unc-43, unc-44, unc-53, unc-68, unc-70, unc-73, unc-82, unc-83, vab-10, vab-3, W03G11.4, W05F2.4, W06H8.6, wdfy-3, wrk-1, Y43F8C.3, Y54G2A.26, Y64G10A.7, Y67D8C.9, Y97E10AR.1, zag-1, ZC443.3, zfh-2, zfp-1, ZK287.1
